juvenile polyposis syndrome
Mus musculus, Alliance of Genome Resources disease annotations

A gastrointestinal system disease that is characterized by predisposition to hamartomatous benign polyps in the gastrointestinal tract, specifically in the stomach, small intestine, colon, and rectum.

Identifier: DOID:0050787
Synonyms: BMPR1A-related juvenile polyposis; familial polyposis of entire gastrointestinal tract; GENERALIZED JUVENILE POLYPOSIS/JUVENILE POLYPOSIS COLI; JIP; JPS; juvenile intestinal polyposis
Parent terms: is a autosomal dominant disease; is a Cronkhite-Canada syndrome; is a Hereditary Neoplastic Syndromes
Child terms with annotated genes: juvenile polyposis-hereditary hemorrhagic telangiectasia syndrome (1)
Evidence codes: IEA electronic annotation; TAS traceable author statement

Associated genes (14):
- Acvr2b (activin receptor IIB): implicated via orthology, IEA based on put (Dme)
- Smad9 (SMAD family member 9): implicated via orthology, IEA based on Mad (Dme)
- Hivep2 (human immunodeficiency virus type I enhancer binding protein 2): implicated via orthology, IEA based on shn (Dme)
- Hivep3 (human immunodeficiency virus type I enhancer binding protein 3): implicated via orthology, IEA based on shn (Dme)
- Acvr2a (activin receptor IIA): implicated via orthology, IEA based on put (Dme)
- Bmpr1b (bone morphogenetic protein receptor, type 1B): implicated via orthology, IEA based on tkv (Dme)
- Hivep1 (human immunodeficiency virus type I enhancer binding protein 1): implicated via orthology, IEA based on shn (Dme)
- Bmp4 (bone morphogenetic protein 4): implicated via orthology, IEA based on dpp (Dme)
- Bmpr1a (bone morphogenetic protein receptor, type 1A): implicated, TAS (Tg(CAG-Bmpr1a*,-lacZ)1Nobs) PMID:22773757 | implicated via orthology, IEA based on BMPR1A (Hsa), tkv (Dme)
- Smad4 (SMAD family member 4): implicated via orthology, IEA based on Med (Dme), SMAD4 (Hsa) | implicated, TAS (Smad4<tm1Mmt>) PMID:10626800
- Smad1 (SMAD family member 1): implicated via orthology, IEA based on Mad (Dme)
- Bmp2 (bone morphogenetic protein 2): implicated via orthology, IEA based on dpp (Dme)
- Smad5 (SMAD family member 5): implicated via orthology, IEA based on Mad (Dme)
- Dusp10 (dual specificity phosphatase 10): implicated via orthology, IEA based on puc (Dme)
